Organism: Homo sapiens
Source: DisGeNET, curated associations
Class: Disease or Syndrome

Associated genes (27):
- TGFB1 (transforming growth factor beta 1): score 0.41; CTD; 1 papers
- KCNQ2 (potassium voltage-gated channel subfamily Q member 2): score 0.40; CTD; 1 papers
- TH (tyrosine hydroxylase): score 0.35; CTD; 1 papers
- ALB (albumin): score 0.34; CTD; 1 papers
- OTC (ornithine transcarbamylase): score 0.33; CTD; 1 papers
- SCO1 (synthesis of cytochrome C oxidase 1): score 0.33; CTD; 1 papers
- APP (amyloid beta precursor protein): score 0.31; CTD; 1 papers
- ATP1A2 (ATPase Na+/K+ transporting subunit alpha 2): score 0.31; GENOMICS_ENGLAND; 1 papers
- NOTCH3 (notch receptor 3): score 0.31; GENOMICS_ENGLAND; 1 papers
- TSC1 (TSC complex subunit 1): score 0.31; CTD; 1 papers
- TYMS (thymidylate synthetase): score 0.31; CTD; 1 papers
- CP (ceruloplasmin): score 0.30; CTD; 1 papers
- CYP2A6 (cytochrome P450 family 2 subfamily A member 6): score 0.30; CTD; 1 papers
- IFNB1 (interferon beta 1): score 0.30; CTD; 1 papers
- IFNG (interferon gamma): score 0.30; CTD; 1 papers
- MAT1A (methionine adenosyltransferase 1A): score 0.30; CTD; 1 papers
- MPO (myeloperoxidase): score 0.30; CTD; 1 papers
- OGG1 (8-oxoguanine DNA glycosylase): score 0.30; CTD; 1 papers
- SLC1A1 (solute carrier family 1 member 1): score 0.30; CTD; 1 papers
- TSC2 (TSC complex subunit 2): score 0.30; CTD; 1 papers
- RNASET2 (ribonuclease T2): score 0.30; CTD; 1 papers
- CDK5R1 (cyclin dependent kinase 5 regulatory subunit 1): score 0.30; CTD; 1 papers
- SLC6A5 (solute carrier family 6 member 5): score 0.30; CTD; 1 papers
- LAMC3 (laminin subunit gamma 3): score 0.30; CTD; 1 papers
- STAMBP (STAM binding protein): score 0.30; CTD; 1 papers
- TREX1 (three prime repair exonuclease 1): score 0.30; CTD; 1 papers
- CTC1 (CST telomere replication complex component 1): score 0.30; CTD; 1 papers

Disease: Encephalopathies
UMLS: C0085584
